SC-9019 (PTK2B)
Homo sapiens, Harmonizome dataset NURSA Protein Complexes

Set type: protein complex
Association: protein-protein complex associations by identification of protein in complex recovered using IP-MS
Measurement: protein complex by immuno-precipitation followed by mass spectrometry

Genes (170):
ABCG5, ACIN1, ACP2, ACTG1, ACTG2, AIMP1, ALG9, AOC2, APOE, ARAP1, ARHGAP1, ARHGAP6, ARMC7, ASAP2, ATP1A2, ATXN7, B3GLCT, BAG3, C19orf44, C2CD3, C4B, CALD1, CAVIN1, CCDC9, CCT2,
CCT3, CCT5, CCT8, CD19, CDC25C, CELSR2, CENPC, CEP104, CFAP47, CKB, CLINT1, CLIP1, COPZ1, CRBN, CXXC5, DARS1, DCD, DCPS, DOC2B, EEF1A1, EEF1A2, EEF1E1, EEF1G, EIF4A2, EIF4G1,
EML5, EPRS1, ESCO2, FADD, FCHO2, GABRE, GALR3, GBP1, GREB1L, GRIP2, H2BC10, H4C1, HMGN1, HMGXB4, HNRNPU, HOOK3, HPSE, HSP90AA1, HSP90AB1, HSPA1B, HSPA2, HSPA5, HSPA6, HSPA8, HSPB1,
HSPD1, HSPG2, HTATSF1, IARS1, IGFBP3, IRAK1, JAKMIP1, KARS1, KASH5, KIF13B, KIF2A, KPNA2, KPNB1, KTN1, LARS1, LIFR, LRCH4, LRP5L, LTK, LZTS3, MON2, MYB, MYH10, MYH11, MYH14,
MYH8, MYH9, MYL6, NCBP3, NDRG1, NEO1, NFX1, NMI, NUCLEOLIN, NUP153, OSGEP, OTOF, PANK4, PAPLN, PCBP1, PCBP2, PHGDH, PIK3CA, PPFIA1, PPFIA2, PRDX1, PRKDC, PRPH, PTPRQ, PXMP2,
RAB33B, RARS1, RCN2, RIF1, RNF40, SAMD9, SCAPER, SCUBE2, SLFN12, SMCR8, SNX25, SPACA7, SRCIN1, SRPK2, SRSF4, SYN2, TARS2, TBX21, TMOD3, TPM3, TPRN, TRAFD1, TRIM21, TRMT6, TRPM8,
TTC16, TUBA1C, TUBA3E, TUBB, TUBB2A, TUBB4B, TUBB6, TUBB7P, TUFM, TULP1, TXLNA, UBA52, UBXN1, VIM, VWA3B, WRNIP1, XRCC6, ZNF663P, ZRANB1, ZSWIM9
